Gene list: motor neuron disease
Species: Homo sapiens
Database: Harmonizome dataset GWASdb SNP-Disease Associations
Description: A neurodegenerative disease that is located_in the motor neurones. (Human Disease Ontology, DOID_231)
Link: http://jjwanglab.org/gwasdb/gwasdb2/gwasdb2/go_trait/DOID:231
Set type: disease
Association: gene-disease associations by manual GWAS curation
Measurement: genetic association by data aggregation from genome-wide association and other genetic association studies

Genes (608):
UNC13A, C9orf72, SUSD2, KRT18P55, KIFAP3, MOB3B, TIAM1, ST3GAL3, KIAA0040, ANKRD29, CENPV, SARM1, ARAP2, KIAA0513, STK36, NRXN1, SUN3, LAMA3, SCN8A, ARHGEF2, C7orf57, TRIM27, IFRD1, CNTNAP2, ITPR2,
DAB1, NXPH1, ATXN1, SELL, FMN2, IFT74, PTPRF, KDM4A, ZFP64, CNOT2, SUSD1, NRXN3, PHC1, SHROOM3, CPNE4, PCSK5, SLC71A2, FAM149A, CNTN4, THSD7A, MORN2, SLC39A11, DISC1, ANKS1B, NT5C1A,
CSGALNACT1, SPAM1, LIPC, FHDC1, OPRD1, LOC100652824, CHAMP1, IFI44L, CEP44, TAFA5, PKD1L1, DDX31, ABTB3, SLC25A26, SRGAP3, TMEM132C, PCSK6, CRHBP, PAK4, TAFA4, GRIN2B, MGLL, TACC2, TLR10, PIGL,
CDC42BPA, FARP1, ALLC, GPC6, DNM1L, SOX5, LRPPRC, CD1E, ARSG, PDE4B, PTPRN2, LOC100652894, SUGCT, CDH13, MIS18A, UPF2, DCHS1, TCEA1, ABAT, HABP2, DEPDC5, KLHL29, CYRIA, RNF14, MED17,
RBFOX1, ERC1, IQGAP2, OSBP2, OPCML, AGBL4, CABIN1, SH3TC2, MAN2A1, POF1B, SLCO4A1, NRF1, ZBTB38, KCNQ1, NKRF, TMEM132D, LOC728392, MAP3K20, GRK3, NAMPT, FBXO8, ROBO3, PAX7, RBMS2, DSCAM,
GRIK2, TEK, ZNF385B, AGAP1, TLR1, ERICH5, MGAM, FAM13B, STX17, EXO1, MPZL1, TMEM91, GNG7, ATP2C2, CNTN5, SGMS1, HCG26, GMDS, MAOB, PCNX1, LTBP2, TRPM1, ZDHHC23, TRMT2B, C2CD2,
REPS2, SUSD3, ZNF382, IGBP1, SYTL4, RORA, IL1RAPL2, RAB3C, CDKAL1, CHCHD3, NLGN4X, DMD, GLRA2, RAB9A, KLHL4, TMTC2, BARD1, CCL25, FGF1, TUBB, LOC400958, ACOT9, CAPN9, NELL1, HS3ST4,
KCTD8, ZNF185, VCAN, IQCJ, CADM2, GRIA3, NRK, FER, CREB5, SSTR5, CALN1, SLC35F3, FHOD3, NSMAF, ATP6V0D2, CAPN13, TNPO3, ZNF839, FRMPD4, EPCIP, NAALADL2, LOC100533997, SLC2A13, SSBP3, ASPH,
KLF8, KALRN, TGOLN2, BEX5, PDLIM5, GLI2, PRPS2, THTPA, APOO, RNGTT, ADARB2, NHSL1, AKAP7, LINGO2, ATXN7L1, TBL1X, ZNF271P, OR8G5, ZNF414, GDPD2, ALAS2, PASD1, EYA1, PLGRKT, MAPK1,
FGF13, ALK, FAM13A, ACYP2, FGF12, GNAT2, COL14A1, WDFY3, STAC, PLXNA2, DIAPH2, RTN4R, SNRPD3, PRKX, CCDC3, SLIT3, NKAIN2, TULP4, GLT8D2, TTC29, WWP2, MACROD2, IQGAP1, SHROOM4, AKAP12,
IGSF1, LRP1B, MYH11, ARHGAP8, SGPP2, PCDHGB4, PCDHGA11, ERG, UNC13C, TP63, CENPF, LRRFIP1, JARID2, ZNF423, ERGIC1, LURAP1L, GUCY2EP, ROBO2, ANXA5, OR1E2, LARGE1, GLS2, EFHC2, DHRS3, TMEM200A,
LRIG1, IL1A, KSR2, SLC9A8, ZMAT1, OGT, GABRA3, ZSCAN30, NALCN, APP, INSR, OPRM1, MAGEA11, ADAMTS14, GABBR2, BBS9, CAST, SORBS2, PCDH15, PRKN, DPYD, FAM133A, STARD8, PPP1R16B, BCL6,
TMPRSS13, CSMD1, KCNMA1, NALF1, CAPZA1, DPF3, PLCB1, PTCHD1-AS, CACNA2D3, KLHL15, GRM7, SNTG2, GUCD1, SYTL3, LOC100128714, GXYLT2, MIR4500HG, SEPTIN6, LOC100506272, KDM5A, BNC2, KDM4B, TAFA1, EVC2, BTBD16,
RAPGEF5, CTNNA3, CACNA2D4, STAG2, DTNA, ADCYAP1R1, CC2D2A, HYCC1, IGFN1, SLC38A1, CXorf58, LOC100507662, SEZ6L, ABCA9, APOOL, TBXT, LOC285692, IL36B, GRM3, GLIS3, NEO1, OSBPL1A, MXRA5, TVP23C-CDRT4, NTRK3,
KCNE1, RTF2, MYO1D, KCNIP4, TVP23C, INS-IGF2, NKAP, MAP3K21, FREM3, ENDOD1, CAMK1D, CELF4, FRS2, ZNF804B, METTL24, C6orf58, FMN1, RBKS, COQ8B, PGCKA1, IPPK, AWAT2, IL1RAPL1, LAMP2, ABCA13,
CDH12, KCNMB1, TRIM2, IQCE, SDK1, OLFM3, ADAMTS20, PREX1, CLEC2A, MIDEAS, CCSER1, MYO1F, COL7A1, KL, PRKAG2, IRAK3, PLEKHG6, ANKS4B, PTPRT, ADH7, SGCZ, PLA2G4E, RAB40B, TGIF1, SPAG16,
HNF1B, WWOX, SEPTIN9, PARVB, SH3KBP1, NEIL3, CDK13, MAP3K15, FHIT, ZFPM2, ZHX2, NPLOC4, CREB3L2, COBLL1, PPP1R14C, HECW1, ATP6V1E2, SNX29, TANGO6, PHF21A, SLC6A1, PPP1R12B, RAMP3, GAS6, COL4A6,
GRIK4, AVEN, GALNTL6, DCC, MYO10, LOC100128554, RGS6, SYNJ2, MED16, PRKCA, SRRM4, LINC00545, PRKCQ, SYNE3, MYO18B, PALM2AKAP2, PXDNL, RXRA, ABCC4, KCNN3, TTC3, NPTXR, LUZP2, UPB1, NCKAP5,
MALRD1, TIPARP, CD1A, MTUS2, ADGRF5, INAVA, ZNF652, ORC5, GRIP1, SORCS2, EDA, UBR3, NAV2, SLC24A2, KIF13B, MKLN1, PLA2G12B, PTPRD, ASIC2, GALNT17, CSRP1, AK8, BLK, ARHGEF3, VSNL1,
ACOXL, LDLRAD4, TNMD, JPH3, NUB1, COL28A1, RPS6KA6, FMR1NB, LINC01121, TRIM44, SLC35C1, PALD1, LRGUK, HDAC4, CAPG, CTIF, SLC6A5, TNIK, PIWIL4, ADNP2, GFRA1, ANO1, TENM2, VASH2, SPATA22,
DAOA-AS1, KCNMB3, PBX1, RPL39, COLEC12, MDGA2, CCDC73, CDH23, STAP1, PPP2R2C, DHX35, FNDC3A, LOC100129636, KRT4, GRM8, ZDHHC13, ADCY2, NAV3, HTR2A, PCDH19, RAPGEF4, MID1, RIMBP2, ENOSF1, SYN1,
COL27A1, SHROOM2, ZBTB20, RAPGEF2, RNF17, GALNT15, DPH6, BABAM2, CEP104, TMTC1, PRLR, GALNT2, ARHGEF37, TANC1, CTNND2, HMCN2, ADORA1, GPC4, GPR176, MRTFB, FTO, FNBP1, LASP1, COL19A1, COL4A2,
DOCK8, CCDC162P, DCUN1D2, ENTREP2, ERBB4, LOC100506023, GNA14, PRDM16, ZNF724, CIMIP2C, MTHFD1L, GRID2, CD99L2, MAST4, HLA-DOA, CNTN6, APBB2, SATL1, DTD1, SUN1, RPF2, HDAC8, OR2J3, ARNT2, WDFY2,
UNQ6494, SGSM1, ATP1A4, SPTLC3, RAP1GAP2, TLE2, RNF126, TENM1, NEK2, DCLK1, NOL4L, ERICH6B, BANK1, RNF122, TLR8, PLEKHA7, CDH4, PDZD2, SPATA16, IQSEC2, SAMD5, FER1L6-AS1, RGS9BP, FAM194C, NPR3,
RBFOX3, PTCHD1, ATP2B3, AGBL1, PACRG, ASPA, PFKP, PLXDC2
